sensory perception of chemical stimulus (GO:0007606)
Caenorhabditis elegans, WormEnrichr library Coexpression Predicted GO Biological Process 2018

Set type: genes predicted for the term from their co-expression with genes already linked to it

Genes (82):
abt-6, acr-20, apc-11, aptf-2, asp-19, C17A2.3, cnc-1, cnc-5, F18E3.10, F20D6.9, fkh-10, fox-1, glct-5, K08E4.2, prps-1, R09D1.13, skr-10, skr-7, sqst-4, sra-12, sra-2, sra-34, sra-7, sra-8, sra-9,
srbc-66, srg-36, srh-104, srh-111, srh-112, srh-115, srh-118, srh-122, srh-130, srh-139, srh-141, srh-146, srh-148, srh-154, srh-159, srh-169, srh-174, srh-178, srh-186, srh-187, srh-193, srh-203, srh-215, srh-223, srh-229,
srh-231, srh-233, srh-235, srh-236, srh-239, srh-241, srh-243, srh-246, srh-25, srh-251, srh-255, srh-257, srh-266, srh-270, srh-272, srh-275, srh-286, srh-288, srh-289, srh-290, srh-292, srh-293, srh-295, srh-299, srh-301,
srh-304, srh-50, srh-56, srh-67, T06C12.12, Y94A7B.11, ZK1053.7
